chronic mucocutaneous candidiasis
Saccharomyces cerevisiae S288C, Alliance of Genome Resources disease annotations

A candidiasis that refers to a heterogeneous group of disorders characterized by recurrent or persistent superficial fungal infections located in skin, located in mucous membrane, or located in nail due to T-cell defects, has-agent Candida species and has symptom scaling of skin lesions, has symptom thickening of nails, has symptom swollen periungal tissue, and has symptom scarring of the scalp.

Identifier: DOID:2058
Synonyms: chronic mucocutaneous candidiases
Parent terms: is a candidiasis; is a dermatomycosis; is a nail disease
Evidence codes: IEA electronic annotation

Associated genes (1):
- HOG1 (mitogen-activated protein kinase HOG1): implicated via orthology, IEA based on MAPK8 (Hsa)
